Pathway: cimetidine pharmacodynamics pathway
Species: Rattus norvegicus
Database: Rat Genome Database Pathway Ontology annotations
Description: The pathway of cimetidine-target interaction and of the biochemical or physiological responses to drug. The drug is a histamine H2 receptor antagonist used for the treatment of various acid disorders. Genetic variations can cause differences in the response of the organism to the drug.
Identifier: PW:0002112
Parent terms: is a cimetidine drug pathway
Evidence codes: ISO sequence orthology

Genes annotated directly: ISO from SMPDB (11):
- Atp4a (ATPase H+/K+ transporting subunit alpha)
- Atp4b (ATPase H+/K+ transporting subunit beta)
- Ca1 (carbonic anhydrase 1)
- Cckbr (cholecystokinin B receptor)
- Chrm3 (cholinergic receptor, muscarinic 3)
- Clic2 (CLIC family member 2)
- Gast (gastrin)
- Hrh2 (histamine receptor H 2)
- Slc26a3 (solute carrier family 26 member 3)
- Sst (somatostatin)
- Sstr4 (somatostatin receptor 4)
